# cellular detoxification

Organism: Homo sapiens
Source: miEAA, miRPathDB GO Biological process mature

microRNAs (3):
- hsa-miR-153-3p
- hsa-miR-17-3p
- hsa-miR-200c-3p
